# NADP phosphatase activity

Organism: Drosophila melanogaster
Source: Gene Ontology annotations
Aspect: molecular function
Evidence codes: IDA direct assay; IEA electronic annotation

Catalysis of the reaction: H2O + NADP+ = NAD+ + phosphate.

Genes annotated directly (1):
- cu (curled): enables, IDA PMID:31147539; IEA

Identifier: GO:0019178
Parent terms: is a phosphatase activity
